FOXA2 (Homo sapiens): relations recorded in MSigDB transcription factor motif sets

FOXA2 controls expression of ABL2; ABT1; ADGRB3; AFF3; ANGPTL1; ANKRD28; ANKRD39; ANXA1; AP1G2; ARTN; ASIC5; ATP1B4; ATP2A3; B3GALT2; BAIAP2; BAMBI; BAZ2B; BCL11B; BUB1; CACNA1H; CALD1; CCN1; CDAN1; CDC42EP3; CDK6.
FOXA2 controls expression of CELF4; CHCHD7; CHN2; CITED2; CLIP2; CNTLN; COL13A1; CPEB4; CPNE1; CRCT1; CTNNAL1; CYB561D1; CYP26B1; CYP2J2; DAAM1; DCDC1; DCHS2; DMD; DNAJA4; DNAJB7; DRD3; DUSP1; EGR2; ELMO3; ENPEP.
FOXA2 controls expression of EPHB1; ERRFI1; F11; FAM20A; FEZF2; FGF13; FLOT1; FOXB1; FOXG1; FOXN1; FOXN3; FOXP2; FRMD4A; FUT8; GABRA1; GAL3ST4; GFRA1; GIPC2; GPM6A; GTF2A1; HAS2; HESX1; HOXA11; HOXA4; HOXA7.
FOXA2 controls expression of HOXC4; HSP90B1; IBSP; ID1; ID2; IER3; IFNA17; IKZF2; IL21; IL5; IMP3; INHBA; ISG20; ITGA8; ITPKB; JPT2; KCNK18; KCTD15; KDM6A; KLF12; KLF3; KLF3-AS1; KLHL1; KTN1; LBX1.
FOXA2 controls expression of LCP2; LHX5; LINC00314; LINC01138; LINC03122; LMO3; LMO4; LPP; LTA; MAB21L3; MED12; MITF; MLLT6; MRPS18B; NCDN; NDP; NECTIN1; NEDD4; NEUROD2; NFATC4; NFIB; NFIX; NKD1; NMNAT2; NOC3L.
FOXA2 controls expression of NR6A1; NSD3; NSG2; OLIG3; ONECUT2; OPRM1; ORC4; OSBPL6; OTX2; PATL1; PCDH9; PDCD4; PDZRN4; PELI2; PGBD3; PHEX; PHF21A; PIK3C2A; PLA1A; PLAG1; PLCB1; PNMA1; POU3F4; PPARGC1A; PPP1CB.
FOXA2 controls expression of PPP1R10; PRDM1; PRMT6; PRR34; PTGR3; RAB3IP; RAB6C; RARG; RASSF6; RBP4; RFTN2; RIMKLA; RNF17; RORA; RTL9; RUNX1T1; RUNX2; SCUBE3; SERPIND1; SIN3A; SKIDA1; SLC16A6; SLC25A51; SLC44A1; SLC6A4.
FOXA2 controls expression of SLITRK6; SOX14; SOX2; SP8; SPMIP6; SPRR4; SSH3; SULF2; TAC1; TBL1X; TBX2; TBX4; TENM1; TFAP4; TFDP2; THOC5; TLE4; TNF; TNMD; TOB1; TSHZ3; TSPAN8; TTR; TWIST2; TYRO3.
FOXA2 controls expression of UBXN10; UTY; VAX1; WNT4; ZBTB37; ZEB2; ZFPM2; ZHX2; ZMAT4; ZNF521.
FOXA2 has its expression controlled by BPTF; CDX2; CEBPD; CUX1; FOXA1 [PMID 11763995]; FOXJ1; FOXO4; GATA2; GTF2A1; GTF2A2; HLF; HNF1A; LEF1; MAX; MAZ; MTF1; MYC; NF1; PAX4; RREB1; SP1; TFCP2; ZBTB14; ZEB1; ZIC3.